Set: LOGICAL MEMORY (DELAYED RECALL)
Species: Homo sapiens
Database: Enrichr library GWAS Catalog 2025
Set type: genes mapped to variants associated with a trait
Resource: https://www.ebi.ac.uk/gwas

Genes (18):
- SOX12 (SRY-box transcription factor 12)
- APOC4 (apolipoprotein C4)
- DEFB129 (defensin beta 129)
- CLPTM1 (CLPTM1 regulator of GABA type A receptor forward trafficking)
- RELB (RELB proto-oncogene, NF-kB subunit)
- NECTIN2 (nectin cell adhesion molecule 2)
- DEFB132 (defensin beta 132)
- TOMM40 (translocase of outer mitochondrial membrane 40)
- BCAM (basal cell adhesion molecule (Lutheran blood group))
- TRIB3 (tribbles pseudokinase 3)
- DEFB128 (defensin beta 128)
- N4BP2L2 (NEDD4 binding protein 2 like 2)
- ZCCHC3 (zinc finger CCHC-type containing 3)
- APOE (apolipoprotein E)
- NRSN2 (neurensin 2)
- APOC2 (apolipoprotein C2)
- PDS5B (PDS5 cohesin associated factor B)
- APOC1 (apolipoprotein C1)
